Pathway: Very-Long-Chain Acyl-CoA Dehydrogenase Deficiency (VLCAD)
Species: Homo sapiens
Database: SMPDB, Enrichment Map gene sets
Identifier: SMP0000540

Genes (14):
- ACAA2 (acetyl-CoA acyltransferase 2)
- ACADL (acyl-CoA dehydrogenase long chain)
- ACADM (acyl-CoA dehydrogenase medium chain)
- ACADS (acyl-CoA dehydrogenase short chain)
- ACADSB (acyl-CoA dehydrogenase short/branched chain)
- ACADVL (acyl-CoA dehydrogenase very long chain)
- ACAT1 (acetyl-CoA acetyltransferase 1)
- ACSL1 (acyl-CoA synthetase long chain family member 1)
- CPT1A (carnitine palmitoyltransferase 1A)
- CPT2 (carnitine palmitoyltransferase 2)
- ECHS1 (enoyl-CoA hydratase, short chain 1)
- GCDH (glutaryl-CoA dehydrogenase)
- HADHA (hydroxyacyl-CoA dehydrogenase trifunctional multienzyme complex subunit alpha)
- HADHB (hydroxyacyl-CoA dehydrogenase trifunctional multienzyme complex subunit beta)
